Relations of Homo sapiens RAB43 in curated interaction databases, through Pathway Commons

RAB43 interacts with ABHD16A (BioGRID) [PMID 33961781]; APEX1 (BioGRID) [PMID 28986522]; APP (BioGRID) [PMID 21832049]; CDK5RAP1 (BioGRID) [PMID 33961781]; CFAP36 (BioGRID) [PMID 35831314]; CHM (BioGRID) [PMID 33961781]; CHML (BioGRID) [PMID 33961781]; CLEC16A (BioGRID) [PMID 33961781]; CRY1 (BioGRID) [PMID 33961781]; CRYAA (BioGRID) [PMID 24453475]; EVI5L (BioGRID) [PMID 33961781]; GDI1 (BioGRID) [PMID 33961781]; GDI2 (BioGRID) [PMID 33961781]; HDLBP (BioGRID) [PMID 36244648]; HEATR5B (BioGRID) [PMID 33961781]; HEXIM1 (BioGRID) [PMID 29845934]; HSPB1 (IntAct) [PMID 25277244]; KLHL42 (BioGRID) [PMID 33961781]; LHFPL2 (BioGRID) [PMID 33961781]; MRE11 (BioGRID) [PMID 33961781]; NBN (BioGRID) [PMID 33961781]; NEK4 (IntAct/BioGRID) [PMID 25798074]; RAB33B (BioGRID) [PMID 33961781]; RAB5C (IntAct/BioGRID) [PMID 26496610]; RABAC1 (BioGRID) [PMID 33961781].
RAB43 interacts with RABGGTA (BioGRID) [PMID 33961781]; RAD50 (BioGRID) [PMID 33961781]; RAF1 (BioGRID) [PMID 36244648]; TOP3B (BioGRID) [PMID 35748872]; TRAPPC1 (BioGRID) [PMID 33961781]; TRAPPC10 (BioGRID) [PMID 33961781]; TRAPPC11 (BioGRID) [PMID 33961781]; TRAPPC12 (BioGRID) [PMID 33961781]; TRAPPC13 (BioGRID) [PMID 33961781]; TRAPPC14 (BioGRID) [PMID 33961781]; TRAPPC2 (BioGRID) [PMID 33961781]; TRAPPC2B (BioGRID) [PMID 33961781]; TRAPPC2L (BioGRID) [PMID 33961781]; TRAPPC3 (BioGRID) [PMID 33961781]; TRAPPC4 (BioGRID) [PMID 33961781]; TRAPPC5 (BioGRID) [PMID 33961781]; TRAPPC6B (BioGRID) [PMID 33961781]; TRAPPC8 (BioGRID) [PMID 33961781]; TRAPPC9 (BioGRID) [PMID 33961781]; UBL3 (BioGRID) [PMID 35411049]; VIRMA (BioGRID) [PMID 29507755]; WHAMM (BioGRID) [PMID 33961781].